Organism: Homo sapiens
Source: CellMarker 2.0
Tissue: Muscle
Condition: normal

Marker genes (2):
- PCNA (proliferating cell nuclear antigen): experiment (PMID 31852888)
- MKI67 (marker of proliferation Ki-67): experiment (PMID 31852888)

Cell type: Proliferative cell, Muscle
Papers: Human muscle-derived CLEC14A-positive cell regenerate muscle independent of PAX7. Nature communications 2019 (PMID 31852888)
